frontotemporal dementia 2
Homo sapiens, Alliance of Genome Resources disease annotations

A frontotemporal dementia characterized by variable phenotypic expression typically including social, behavioral, or language deterioration, rather than memory or motor deficits and the presence of TARDBP-positive inclusions that has material basis in mutation in the GRN gene on chromosome 17q21.31.

Identifier: DOID:0060672
Synonyms: frontotemporal dementia with TDP43 inclusions, GRN-related; frontotemporal lobar degeneration with ubiquitin positive inclusions; FTD2; FTD-GRN; FTD-PGRN; FTDU
Parent terms: is a autosomal dominant disease; is a autosomal recessive disease; is a frontotemporal dementia
Evidence codes: IAGP association of genotype and phenotype; IEA electronic annotation; IEP expression pattern

Associated genes (2):
- TARDBP (TAR DNA binding protein): implicated via orthology, IEA based on Tardbp (Mmu)
- GRN (granulin precursor): implicated via orthology, IEA based on Grn (Mmu) | marker, IEP PMID:19649643 | implicated, IAGP
